Organism: Homo sapiens
Source: Enrichr library BioPlex 2017
Set type: proteins that physically interact with the named protein or belong to its complex
Resource: http://bioplex.hms.harvard.edu/

Genes (10):
HDAC1 ING2 MBIP MXD1 MXD3 POLR2E PRPS1 RBBP7 SINHCAF ZNF704

Gene list: BRMS1
